calcium ion import
Mus musculus, Gene Ontology annotations

The directed movement of calcium ions into a cell or organelle.

Identifier: GO:0070509
Synonyms: calcium ion uptake
Parent terms: is a calcium ion transport
Child terms with annotated genes: calcium ion import across plasma membrane (20)
Aspect: biological process
Evidence codes: IBA biological aspect of ancestor; IDA direct assay; IEA electronic annotation; IGI genetic interaction; IMP mutant phenotype; ISO sequence orthology; ISS sequence or structural similarity

Genes annotated directly (23):
- Ankrd22 (ankyrin repeat domain 22): acts upstream of or within, IMP (occurs in mitochondrion) PMID:34217895
- Atp2a1 (ATPase, Ca++ transporting, cardiac muscle, fast twitch 1): involved in, IEA; ISO
- Cacna1d (calcium channel, voltage-dependent, L type, alpha 1D subunit): involved in, ISO; IEA
- Cacna1g (calcium channel, voltage-dependent, T type, alpha 1G subunit): involved in, IBA; ISO; IEA
- Cacna1h (calcium channel, voltage-dependent, T type, alpha 1H subunit): involved in, IBA; ISO
- Cacna1i (calcium channel, voltage-dependent, alpha 1I subunit): involved in, IBA; ISO
- Cacnb2 (calcium channel, voltage-dependent, beta 2 subunit): involved in, IEA; ISO
- Calhm2 (calcium homeostasis modulator family member 2): involved in, IMP PMID:34433553
- Cask (calcium/calmodulin dependent serine protein kinase): acts upstream of or within, IMP (occurs in neuron) PMID:18054859
- Cdk5 (cyclin dependent kinase 5): acts upstream of or within, IMP (occurs in neuron) PMID:18054859
- Ddit3 (DNA-damage inducible transcript 3): acts upstream of or within, IGI with Selenon PMID:30391828
- Gck (glucokinase): involved in, IMP PMID:18477811
- Hrh1 (histamine receptor H1): acts upstream of or within, ISO PMID:10998353
- Itpripl1 (inositol 1,4,5-triphosphate receptor interacting protein-like 1): acts upstream of or within, IMP PMID:38614099
- Mcur1 (mitochondrial calcium uniporter regulator 1): acts upstream of or within, IMP (occurs in endothelial cell) PMID:27184846; IMP (occurs in cardiac muscle myoblast) PMID:27184846 | involved in, ISS; IEA; ISO
- Micu1 (mitochondrial calcium uptake 1): involved in, ISS; IEA; ISO
- Orai1 (ORAI calcium release-activated calcium modulator 1): acts upstream of or within, IDA PMID:23840669
- Selenon (selenoprotein N): acts upstream of or within, IGI with Ddit3 (occurs in sarcoplasmic reticulum) PMID:30391828; IMP (occurs in sarcoplasmic reticulum) PMID:30391828
- Slc24a5 (solute carrier family 24, member 5): involved in, IDA PMID:27093457; IEA; ISO
- Slc30a1 (solute carrier family 30 (zinc transporter), member 1): involved in, ISO; IEA
- Slc8a1 (solute carrier family 8 (sodium/calcium exchanger), member 1): involved in, IMP (occurs in heart) PMID:10967099; ISO
- Trpc4 (transient receptor potential cation channel, subfamily C, member 4): involved in, IEA; ISO
- Trpv4 (transient receptor potential cation channel, subfamily V, member 4): involved in, IDA PMID:12538589; ISO; IEA

Genes annotated directly: involved in, ISO (6):
- Cacna1a (calcium channel, voltage-dependent, P/Q type, alpha 1A subunit)
- Cacna1b (calcium channel, voltage-dependent, N type, alpha 1B subunit)
- Cacna1c (calcium channel, voltage-dependent, L type, alpha 1C subunit)
- Cacna1e (calcium channel, voltage-dependent, R type, alpha 1E subunit)
- Slc24a2 (solute carrier family 24 (sodium/potassium/calcium exchanger), member 2)
- Trpv6 (transient receptor potential cation channel, subfamily V, member 6)

Further genes annotated to more specific terms (12):
- Trpm1 (transient receptor potential cation channel, subfamily M, member 1)
- Slc8a2 (solute carrier family 8 (sodium/calcium exchanger), member 2)
- Trpm2 (transient receptor potential cation channel, subfamily M, member 2)
- Trpv1 (transient receptor potential cation channel, subfamily V, member 1)
- Cacna1f (calcium channel, voltage-dependent, alpha 1F subunit)
- Pawr (pro-apoptotic WT1 regulator)
- Cacna1s (calcium channel, voltage-dependent, L type, alpha 1S subunit)
- Slc24a4 (solute carrier family 24 (sodium/potassium/calcium exchanger), member 4)
- Trpv5 (transient receptor potential cation channel, subfamily V, member 5)
- Slc8a3 (solute carrier family 8 (sodium/calcium exchanger), member 3)
- Trpv3 (transient receptor potential cation channel, subfamily V, member 3)
- Trpv2 (transient receptor potential cation channel, subfamily V, member 2)
